Gene list: HPAF-II
Species: Homo sapiens
Database: Harmonizome dataset Klijn et al., Nat. Biotechnol., 2015 Cell Line Gene Expression Profiles
Set type: cell line
Association: gene-cell line associations by differential expression of gene across cell lines
Measurement: gene expression by RNA-seq

High expression (775):
GSPT2, EPB41L1, DNTTIP1, ABTB1, CD55, STK39, LRP10, ERO1A, RARG, SLC20A2, PRICKLE3, PABIR2, RIN3, HOXA3, ATG2A, CIDEC, APEX2, DIP2B, VILL, TCP11L2, RBCK1, FAM3C, LOC100506860, DOCK5, TRNP1,
LIPH, HMGA1, IGFBP6, SLC16A5, RDH5, METTL27, LGMN, TEP1, ZNF341, KIAA0040, FERMT1, MOSPD1, CPM, LINC01465, MUC20, RNF39, CCDC120, FRMD3, ALDH2, RNPEPL1, GPKOW, ZMYND15, MLXIP, ATP13A2, NORAD,
MYD88, PPARD, DUSP6, TCF7L2, APOL2, TMC5, NIPAL1, ANKRD9, RHOF, MTAP, FLJ32255, LDLRAD1, BAIAP2L1, IRS1, STAT6, SKAP2, APOL1, SPPL3, CDHR2, TMT1B, ORMDL2, FOS, RCOR1, CXCL16, ABHD16B,
PJA1, TMEM120B, CLIP2, CHMP4B, JUNB, ELOB, KRT7, F3, TMX2-CTNND1, CTNND1, CDC42BPB, CDHR5, XIAP, TGFBR2, PRKAB1, UNC93B1, BCL2L1, AMIGO2, ELFN2, FAT1, ID1, WASH7P, CYP2S1, ACP6, PSEN1,
KIF16B, ACSL5, DDRGK1, STEAP2, MDK, IFI27, LRCH4, POLD4, SP1, EGR1, KIF13B, TPCN1, ERBB3, BCL10, SNORC, RBMS2, RESF1, CEACAM1, GRIN2D, LMBR1L, ANXA9, MAGIX, CMTM8, CHPF, SMAGP,
SRI, TRAK1, POR, SPTLC2, LOC646626, TSPAN1, MUC4, ASL, PRKCZ, TJP3, SLC44A4, MTMR11, IL17RE, KCNC4, MYH14, AQP11, SCAMP2, PCDH1, ORAI1, UBE3B, MIDN, LCOR, PGPEP1, PLAAT3, MSLN,
TTC9, GPR35, CDC42EP2, TRAPPC12, SHROOM1, SEC14L2, LOC100132215, HNF1A, PHETA1, NOL4L, PRR13, DGKA, CYSRT1, CAPN5, ATXN2, SLC5A3, MOSPD3, AMBRA1, CLTRN, IL20RB, ZNFX1, SLC41A2, TMEM54, KITLG, SLC35C1,
FGD5, MXD1, GRAMD1C, PCED1B, RSPH3, GREB1L, CEP170B, LZTS3, SLC61A1, MYRF, BATF2, JUND, ERN2, ACOT11, OAS1, IRF9, EFNB1, CAB39, RNF10, SRGAP1, MNT, KCNK6, LMTK3, WFDC3, LOC100130547,
ZBTB7A, JAGN1, HELZ2, NHS, SAV1, VPS37B, GALNT4, POC1B-GALNT4, SLC16A4, CD14, BAZ2A, NTN4, ARPC1A, CAPG, PYM1, PROCR, DYNLT3, AGFG2, BAIAP3, PLAAT4, EHBP1, TBC1D8, CHST6, HSD11B2, GMEB2,
PLCH1, TICAM1, XRCC4, MST1R, OTUB2, SYS1, DNAJC22, BLOC1S1-RDH5, NDFIP1, SLC29A3, LDLRAD2, GPX2, LDLR, LOC100652999, PLSCR1, SEMA4G, SMIM22, VSIG10, NGEF, SLC43A2, TOP1, STEAP1, FAM151A, CRIP1, MEPCE,
TMEM53, INF2, SLC8B1, MCU, FUT2, LGALS8-AS1, IRAK2, PRR5-ARHGAP8, GLTPD2, BRI3, ITPK1, MAPK3, ATF7, MERTK, WDR45, SLC25A41, ZFP36, LPCAT4, LOC100506257, RPL36AL, INTS13, SLC35E4, GPX3, PLEKHA6, PABIR3,
RALGPS2, LIMA1, AQP3, BCL2L15, FZD5, TGFB2, PARD6B, GPRC5A, HIP1R, PPL, PPP2R2A, SPRY1, MUC1, ASPH, ARPC1B, TNFAIP2, SDCBP2, FBXO34, RSPH1, BMP4, TMC4, PFKFB2, SULT2B1, ELMO3, PLEK2,
VIL1, NCOR2, IER2, ANXA4, MVP, TNK2, GLG1, DNAJC14, TMEM127, INAVA, DHX32, OCLN, IL17RC, LMTK2, TMEM185B, FAXDC2, RGS2, PRELID2, MED21, TSC22D4, ACY1, NANS, SLC22A20P, DTX2, IDS,
GNE, PHLDA1, RETSAT, SERPINB6, CST3, OASL, TRIM56, PSME2, PERM1, ATP2A2, APLP2, CALCOCO1, NAPRT, RPH3AL, NTN1, MED12, HRH1, CLDN4, IGBP1, GTF2E2, CTDSP2, UPK2, CORO1B, TBXAS1, ZNF462,
ARHGAP27, ABHD14A-ACY1, STRN3, FOSB, PCK2, CCNI2, SP110, MADD, AKR7A3, BRAP, TRIB1, MAST3, CD2AP, C4orf36, CTSA, MKRN2OS, RBM41, H1-0, LOC100506321, HIBADH, CLDN12, LYPLA2, LTA4H, PLAUR, PSME1,
GCC2, DOK4, DRC10, DTX3L, SLC67A1, TM7SF3, MUC3B, GOLM1, HDAC11, CYP3A5, SLC25A23, RAB22A, ARAP2, COL17A1, SMAD7, TMC7, SOX4, HSD17B1, EIF2AK2, ITGB4, USP53, TBC1D25, DNAJB1, VSIR, MRPS6,
SAMD9, VWA1, IQCN, FBLIM1, BMAL2, PLEKHA7, AP1S3, DDX60, TJP1, CLTB, SYTL2, GRHL3, AHNAK2, PORCN, CMTM7, IER5L, CCNG2, ERRFI1, PDXK, FAM43A, ITGA2, PTPRH, MYO1C, CUX1, CNN2,
MARVELD2, MIR1229, INSIG2, RIN2, ATXN7L1, ZNHIT1, TXK, HDHD3, PPDPF, ARPC3, ENC1, APPL2, LY75-CD302, MTMR14, RNF149, DHRS1, DHRS3, FKBP2, BLOC1S1, ACVR2A, DNM2, TECPR1, CENPB, HSPG2, ULK1,
ARHGAP32, CHMP4A, MINK1, HOMEZ, ACTL10, PLS1, HKDC1, PGLS, CGN, ELF3, TRAPPC14, FBXO21, SNRNP35, NUMB, RFX1, PRSS8, NUDT14, MAPRE3, LRIF1, ANKLE2, RAB11FIP1, CLVS1, ERFE, VPS33A, CASP10,
GSDMA, CTTNBP2NL, EXPH5, IFI27L2, MIR2110, SLC37A2, LAD1, OXTR, FGFR1OP2, MUC3A, CLCN2, MAOA, CSTF2, AKR7L, TOB2, RRBP1, TLCD1, RRAS, PTAFR, ALDH3B1, KCNK7, LRRC1, LETM2, SUMF1, DHRS4,
RNF19B, TMBIM1, RDH10, TADA3, BAZ2B, TACC2, DRC12, R3HDM4, ATG16L1, SPATA7, TMEM106B, B3GNT2, KRT18, CDK7, MBD6, IRF7, ESAM, RAB25, SMURF1, GRB7, LGALS4, SLMAP, BICDL3P, VDR, KLHL3,
ROMO1, CARD6, RAB5A, SMUG1, PARP9, NRDE2, CSTB, RDH11, RDH12, KRT19, ARHGEF37, ADAM9, SEMA3B, PLSCR3, FRMD8, MIR4720, FKBP1A-SDCBP2, ARRDC2, TOR4A, C2CD2, TOX4, ZFYVE21, RAP2B, IRF2BP2, SLC35A2,
RALB, TRIP10, PLCB3, TPRG1L, RAB27B, RAPGEF3, ARSD, ACSS2, ISG15, C1orf116, LOC100507501, TSPAN6, PRKACB, WASHC3, MUC6, KLF16, SUOX, H2BC4, MFSD6, MIR4658, XKR9, SLC49A4, CCDC186, BLOC1S4, LTBP3,
TMBIM6, FA2H, RABGGTA, PLBD2, JADE2, IRF1, DTX4, CFAP73, TFEB, FCHO2, APAF1, DDX60L, MYO1F, MARCHF9, LGALS9, LSR, SLC16A6, VAMP8, FLNB-AS1, PROSER2, ACER2, SPTBN2, IQSEC2, SPRY4, TMSB10,
YPEL3, TMED6, ARHGAP1, SERINC2, SLX4IP, MISP, TLCD2, PIP4P1, FAM47E-STBD1, ITGB2, CHRM4, ATG13, RNF31, SPACDR, BHLHE41, PAPPA, ID2, ATG14, SLC16A13, TMTC2, BAIAP2L2, SATB1, MYO15B, MIR3615, STYXL1,
LGALS3, MX1, STBD1, SLC35D2, DSG2, CLDN7, PLXNB2, NR1D2, TRIM11, GPD1, LOC100294362, ZNF165, FRRS1, MGLL, MGAT4B, ADAP1, LURAP1L, TST, GAN, KRT80, SLC37A1, SYS1-DBNDD2, SEMA3A, STK35, CHCHD5,
EVPL, TRANK1, KRTCAP3, ZFYVE1, SMPDL3B, RBM19, CHMP2B, SPATA2L, R3HDM2, SCAND1, KLF2, PIK3C2B, MMEL1, FDFT1, FOXD2, MAPKAPK5, GRAMD1B, MARVELD3, VTI1A, MEX3D, ZNF703, ASPHD1, SIM2, MIR4263, NICOL1,
CNPY2, ARL9, ITPRIPL2, SETD1B, SERTAD1, C11orf65, CCDC71L, GIPC1, OAS3, RASA4B, SCUBE3, ZMYND8, C2orf42, NAB2, SLC18A2, SH2D3A, MUC12, SLC15A4, HPCA, SLC2A12, CHAC1, ITCH, PDAP1, GNB2, PLLP,
BTBD7, C1GALT1C1, PRXL2B, ABHD12, CD79A, TSPAN31, MYG1, SLC1A1, ANXA11, TIPARP-AS1, PIN4, ASAP2, FUT8-AS1, MSRA, CAPN1, ERMP1, RASL11A, PGCKA1, SHB, TRIOBP, EEPD1, DCBLD2, NBEAL1, ANKEF1, ZNF185,
KRT8, TMEM256-PLSCR3, SLC67A1-AS, KLHL28, EPHA2, PSMF1, KCTD10, ADCY6, EIF2B2, DAD1, MAX, BCO2, NOSTRIN, SPIRE2, PLAC8, STAP2, ZFYVE26, RASA4, SNX12, SGK2, TMEM62, ENTPD4, SULT1A3, YIPF4, PDZD8,
REP15, LMO7, PDZD11, CACNB3, UBC, ATOSB, LIAT1, PIP4K2C, TAOK3, KHNYN, LINC03040, SLX1A-SULT1A3, PDLIM5, ELOVL1, MROH6, MAML2, DLG3, LOC729162, KCTD1, RHBDD2, SP100, SACK1E, CFB, AMN, PTPN3

Low expression (799):
SNORA17B, SLC13A4, LOC100130219, TAS2R14, LOC256880, SAMTOR, RASGRP1, ARHGEF7, EIF4G3, MTFR1L, CD160, ABCF1, LIG4, ANKRD10-IT1, SNORD1C, XPO7, TMEM168, CDC16, RBM26, CAMK2B, ANKRD10, DCUN1D2, ENTPD7, DIS3L, ANKRD44,
TUBGCP3, COMMD7, SLFNL1-AS1, IPO5, PIAS2, MDC1, SNX10, RAD51C, RNF115, OBI1, ABHD13, LOC645513, DDHD1, RAC3, ARGLU1, CHAMP1, CRSP8P, KCTD20, RPS15AP10, MANEA, ZDHHC2, HNRNPDL, PCID2, SUGP2, PDHX,
MZT1, UPF3A, HMGN3-AS1, UBXN11, TAS2R19, C19orf12, MAPK8IP2, HMGN2, CEP85, LRRC40, WDR41, AGK, LOC646471, CSGALNACT2, MCM3, PGAP1, HMGN3, DNAH17, C17orf75, PEX5, MAD2L2, TAF11, WHR1, KLB, HSF2,
MIR423, DCK, DHDDS, CLEC2D, CLDND1, CLEC4A, ODAD4, CHSY1, HHAT, TTC28, BST1, MFAP3L, DUBR, BOLA3, SNORA17A, C3orf49, C11orf58, CARS2, ERC1, PAIP2B, ELAPOR1, SNORD50B, EMID1, RSPH4A, RHOQ,
LRP12, SCMH1, DIAPH3, CEMP1, DCAKD, MRPL19, LUC7L2, SNORD97, PCNP, ICE2, SNORD87, SMARCD3, NBEA, SCARNA27, ATP1A3, PARP1, KLRA1P, GPNMB, TFDP1, CUL1, MSH4, LEAP2, TMEM150C, TRPM7, DZIP1L,
CCNC, CYREN, MYCBP2, SKP2, MRAS, TMEM268, ZNF833P, GPATCH3, BBS4, LOC389765, GTF3A, MTCL3, INTS10, PGS1, SNX1, CHIC1, NARF-IT1, FANCC, MCCC1, ZSCAN26, TDRD3, LSMEM1, DLEU2L, RAP2A, KIAA1586,
SLC25A30, SMYD5, GPN2, LSM8, ZNF671, GKAP1, IDH3A, NIPSNAP2, TSPAN33, TEX30, HNRNPU, LOC100507053, HMG20A, LOC100506276, APLN, MARCHF1, SNHG21, USP47, CCAR2, RHOBTB2, ADSL, FAXC, UTP18, FANCI, FBXO9,
TSTD2, TMOD1, ARL16, ARL15, MRS2, XPNPEP3, TDP2, SOAT1, FAM184A, DCAF4L1, TTC28-AS1, MTNAP1, PTBP2, LOC100129148, OAZ2, HSD17B6, FBXO5, GMNN, SCD5, TMEM225B, SNORD52, EPCIP-AS1, TIMM50, TARDBP, SCFD2,
KRABD3, SMARCE1, ZDHHC18, CHCHD3, PDE7A, ERVK13-1, ZRANB2, H2BC8, KHDC4, SNHG19, VPS54, IRAK1BP1, SNHG20, RMI1, SPARCL1, PYGL, RNF216, NAXD, ZNF519, PDE8B, CLGN, NDUFA5, ENOSF1, BORA, EME1,
NUP153, HDGFL3, SERHL, NAT14, SNORA23, RNF146, NREP, TRAM2-AS1, TTI2, TFAP2E, SPMIP4, MAK16, DXO, URI1, NAP1L4, LINC01140, COMMD2, H4C5, RSRP1, CCT7, FBXL3, ICAM5, TEDC2, TMEM59L, ING3,
IFRD1, LOC644656, DPF1, BAP1, PRP4K, FBXO27, CCSER2, NEK1, TGDS, COX20, VPS37A, RSAD1, PPP3CC, SCPEP1, FASTKD1, ARPP19, CHMP6, MPC1, SNORA25, R3HCC1, STX17, PTDSS1, PEX2, TRIM24, CWF19L1,
TMEM45A, UCK1, TPP2, ZBED11, SENP6, RBBP4, NIPSNAP3A, CBX2, FBXO7, TFR2, IL27RA, LUC7L3, SLC26A11, ERAL1, STMN1, MVB12B, RRM2, SNORA32, CUL4A, SYNC, CYB5R5, ANKRD40, TTLL7, RSPO1, ACAD9,
PAAF1, SNORD62B, PPP3CB, BIRC5, DCP1B, SNX30, CNOT7, SRSF2, GPALPP1, CENPP, HBS1L, GPR156, CMSS1, STOX1, LOC100132731, SCOC-AS1, EIF2B3, FAM219A, ZWILCH, LOC100505991, CCDC126, ST6GAL1, ARL13B, ACADM, TBC1D2B,
PIP4K2B, SLC35B4, BTBD1, TRIM37, DOCK4, INVS, PPP6C, RAD1, SCAPER, LOC286367, DDX5, TMEFF1, BPGM, NUCKS1, ZBTB10, MTERF3, HADH, ACSL1, AMZ2P1, COL5A3, VAMP1, SNORA61, BLMH, DNAJC8, ACAD11,
DNAJC25, PMPCA, XRCC2, SRSF3, ECPAS, NEK3, HAUS3, HNRNPA1L2, FADS1, DDX17, OTUD3, HPF1, ADAMTS6, ANKDD1A, MTMR7, IL11RA, CERCAM, HYCC1, TYMS, BRSK2, FAM13B, CREM, PRH1, BABAM1, SRSF4,
CTDSPL2, BLOC1S6, NUF2, SEC31B, RAB11FIP2, WDR5, ENOPH1, PRPF3, SEPTIN7P2, CCDC150, SLC9D1, STON1, MRPS7, RUNDC3B, MSI2, AUNIP, NUP205, AKIP1, MAD2L1, CLN5, PDCL, TMEM192, TIPRL, ZNF767P, C4orf46,
BTF3L4, BTBD6, NLK, SNORD12B, C1QTNF3, SNORD43, POLR2B, DNMT3B, KIAA0825, PSMA1, TNKS2-DT, OLFM2, GNAO1, POLE3, STARD9, ZUP1, RABEPK, CCDC30, ATP6V1B2, EDARADD, PODXL2, PDZK1, SUV39H2, SMYD2, COL27A1,
TTC7B, RGS5, TLCD4-RWDD3, UBA2, SLC25A17, NSMCE3, PRC1, SNX24, SFXN5, GNRHR, SLC1A4, CAVIN4, CCSAP, SERHL2, NDST1, ING1, LOC100506124, ERVK3-1, SAR1A, SMAD5, FTCDNL1, RRM1, FARP1, ATP5MC1, DLEU2,
NOM1, SNHG3, LOC100507424, LUZP6, MTPN, TTC21B, BIVM, ZKSCAN8, TRIT1, GFPT2, MYEF2, DPH7, ZMYM4, SUZ12P1, FSD1L, NUDC, CBX8, UTRN, NCAPG2, SLC35A5, WDR91, C5, GSTA4, NT5M, CYP2U1,
STMP1, LOC155060, S100PBP, POLG, CCDC14, HNRNPH1, POLR3C, NOL11, FAM174B, SPRTN, PIGY, SNX2, MIRLET7D, TCF12, NME1, GAPDHS, TUBB, CCDC102B, SNORD19, ZSCAN9, DCUN1D4, XRCC6, CIAO2A, EFTUD2, ZNF248,
SLC16A14, CPAP, DTWD1, ZNF445, MIR3064, FERRY3, RFXAP, ICA1L, MIPEPP3, UBR3, FMNL1, PITHD1, SNORD18B, RAB28, NFU1, LOC100653247, MTRR, HDIP1, LOC100128416, C1S, GNMT, TRIM9, MIR4517, CCDC34, SPATC1L,
POLG2, ANKRD53, FEZ1, SELENON, AKAP7, WDR73, ITPR2, ISCA1, TLK2, GTPBP8, RAD51AP1, PSMG3, MTMR6, LOC374443, SNORD45B, CEP135, GNAZ, TIMM10B, CERS4, DNAJB13, DEGS1, BBS5, MAK, ZNF354B, CELF5,
METTL2B, TRIM52, FBXO17, LOC145783, OSBPL6, AGTPBP1, TTC31, AFG3L2, DANCR, KATNAL2, CEP152, ZNF580, MEIOC, MTHFD2L, APTX, GGA2, ASF1A, TIGD7, BOC, TIA1, BIN3, ATPAF1, CDC7, ZNF132, CDK5RAP2,
PPIA, LOC100507462, PACRGL, MIR877, PCGF6, PAICS, PTPRS, IQCC, GPR155, ELOVL5, LOC643387, SNHG1, LOC100505620, CRTC3, ORC6, PRR4, LCTL, C19orf47, SNORD80, HACE1, DPY19L3, REEP1, DNAJC27, FAM120A2P, CENPL,
CSTF3, BTAF1, GLIPR2, MSANTD3-TMEFF1, LINC00339, NUP58, SNORA1, RHBDL1, DDX59, CEP78, A1BG, IGFLR1, MIR4691, GPHRA, FAM133B, CEP63, LOC100289230, MIR3916, GPR180, MYSM1, APIP, MT-TL2, WTIP, ODF2, NCBP1,
CBX3P2, SLC2A13, RMP64, TRIP13, MASP2, SLC6A16, SNX11, DNAJC24, FAM171B, CCDC136, WDR19, SNORD14A, ARHGEF6, MED27, ALMS1, TRAIP, CIP2A, PEX3, ARL14EP, ATP6V1G1, BUB1B, MIR1254-1, DCAF13P3, CCNA2, GREB1,
SNORD47, TMEM170B, RCBTB2, PRC1-AS1, ZC3HC1, CCDC57, POGLUT2, NFIC, USPL1, PAK1IP1, SNORA60, DYNLT2, SNORA55, AASDH, YWHAEP1, SNORD99, CCDC167, TUBGCP4, UBA5, LOC100507373, LOC81691, LOC100506014, DGUOK, IREB2, MIR3934,
SMIM30, WDR76, DNAAF10, CHKB, LIG3, PDE6G, ZNF512, MTSS1, LSM10, ODAD1, MTCP1, SGSH, NAT10, CUTA, SNORD6, CDC27, TLCD4, ELP1, ABCE1, PCLO, LOC93622, SNHG7, SNORA44, LOXL3, DDX12P,
SEC24B-AS1, OGFRL1, BCL6B, FOXM1, MT-TS2, CASD1, GTF2H1, CCDC43, RAD54L, SSH2, TSNAXIP1, IMMP1L, DRC3, LOC100289098, MSH6, TRPM2, MIR1279, TNPO2, RIOX2, GLDC, SLC25A32, FAR1, TFAP2C, SYDE1, CHN1,
ZNF777, NOC3L, COMMD6, ATP6V0A1, LOC100507599, BRCA2, CWC25, GNA13, TXLNA, SUCLA2, GCLM, OIP5-AS1, GPLD1, EID2B, SNORD22, EVL, ZBED5, TUT4, LRRC58, CLUL1, SNORD29, MIMS1, DGCR6L, ENY2, KCTD7,
RNF8, BLOC1S2, MST1, RNPS1, SNORD79, NUDT17, USP13, TIPIN, GHITM, ZNF584, POLR2J4, PRPS1, DGCR8, AK2, ITM2C, INIP, CHMP7, UBA3, ZNF778, HNRNPR, SEPTIN4, SP4, BRICD5, TMA7, FCHSD2,
H19, AP3M1, NFIL3, H2AZ1, RFC3, PLIN2, DLEU1, ABCC4, POLR3D, RBM26-AS1, KPNA2, ITFG2, POT1, MRPS23, LOC100506127, SNORD88C, TTBK2, DIS3, AGBL3, APLF, CCP110, WDR62, TMEM38B, TAF2
